Disease: neuronal ceroid lipofuscinosis
Species: Rattus norvegicus
Database: Alliance of Genome Resources disease annotations
Description: A group of severe neurodegenerative diseases characterized by intracellular accumulation of autofluorescent wax-like lipid materials (CEROID; LIPOFUSCIN) in neurons. There are several subtypes based on mutations of the various genes, time of disease onset, and severity of the neurological defects such as progressive DEMENTIA; SEIZURES; and visual failure.
Identifier: DOID:14503
Synonyms: Batten Mayou Disease; Ceroid Storage Disease; hereditary ceroid lipofuscinosis; Kuf's disease; Kuf's disease autosomal recessive; Kuf's Diseases
Parent terms: is a Nervous System Heredodegenerative Disorders; is a lipid storage disease
Child terms with annotated genes: neuronal ceroid lipofuscinosis 15 (1); neuronal ceroid lipofuscinosis 4 (3); neuronal ceroid lipofuscinosis 1 (2); neuronal ceroid lipofuscinosis 7 (3); neuronal ceroid lipofuscinosis 8 (1); neuronal ceroid lipofuscinosis 8 northern epilepsy variant (1); neuronal ceroid lipofuscinosis 10 (1); neuronal ceroid lipofuscinosis 2 (1); neuronal ceroid lipofuscinosis 13 (1); neuronal ceroid lipofuscinosis 5 (1); neuronal ceroid lipofuscinosis 6A (1); neuronal ceroid lipofuscinosis 6B (1); neuronal ceroid lipofuscinosis 3 (5); neuronal ceroid lipofuscinosis 11 (1)
Evidence codes: IEA electronic annotation

Associated genes (16):
- Dnajc5g (DnaJ heat shock protein family (Hsp40) member C5 gamma): implicated via orthology, IEA based on dnj-14 (Cel)
- Atp13a4 (ATPase 13A4): implicated via orthology, IEA based on YPK9 (Sce)
- Ctsd (cathepsin D): implicated via orthology, IEA based on cathD (Dme)
- Dnajc5b (DnaJ heat shock protein family (Hsp40) member C5 beta): implicated via orthology, IEA based on dnj-14 (Cel)
- Spns2 (SPNS lysolipid transporter 2, sphingosine-1-phosphate): implicated via orthology, IEA based on spin (Dme)
- Ppt2 (palmitoyl-protein thioesterase 2): implicated via orthology, IEA based on Ppt2 (Mmu)
- Cln6 (CLN6, transmembrane ER protein): implicated via orthology, IEA based on CLN6 (Hsa)
- Spns3 (SPNS lysolipid transporter 3, sphingosine-1-phosphate): implicated via orthology, IEA based on spin (Dme)
- Atp13a2 (ATPase cation transporting 13A2): implicated via orthology, IEA based on YPK9 (Sce)
- Ppt1 (palmitoyl-protein thioesterase 1): implicated via orthology, IEA based on ppt-1 (Cel)
- Dnajc5 (DnaJ heat shock protein family (Hsp40) member C5): implicated via orthology, IEA based on dnj-14 (Cel)
- Atp13a5 (ATPase 13A5): implicated via orthology, IEA based on YPK9 (Sce)
- Atp13a3 (ATPase 13A3): implicated via orthology, IEA based on YPK9 (Sce)
- Spns1 (SPNS lysolipid transporter 1, lysophospholipid): implicated via orthology, IEA based on spin (Dme)
- Sod2 (superoxide dismutase 2): implicated via orthology, IEA based on SOD2 (Hsa)
- Cln3 (CLN3 lysosomal/endosomal transmembrane protein, battenin): implicated via orthology, IEA based on cln-3.1 (Cel), cln-3.2 (Cel), cln-3.3 (Cel)

Further genes annotated to more specific terms (11):
Ctsf Mfsd8 Tpp1 Acvr1 Grn Sbds Cln5 Clcn3 Cln8 Acvrl1 Clcn6
